lactate transmembrane transporter activity
Macaca mulatta, Gene Ontology annotations

Enables the transfer of lactate from one side of a membrane to the other. Lactate is 2-hydroxypropanoate, CH3-CHOH-COOH; L(+)-lactate is formed by anaerobic glycolysis in animal tissues, and DL-lactate is found in sour milk, molasses and certain fruit juices.

Identifier: GO:0015129
Parent terms: is a monocarboxylic acid transmembrane transporter activity
Child terms with annotated genes: lactate:proton symporter activity (2)
Aspect: molecular function
Evidence codes: IBA biological aspect of ancestor; IEA electronic annotation

Genes annotated directly (2):
- SLC5A12 (solute carrier family 5 member 12): enables, IBA; IEA
- SLC16A7 (solute carrier family 16 member 7): enables, IBA; IEA

Genes annotated directly: enables, IEA (4):
- SLC16A3 (solute carrier family 16 member 3)
- SLC16A1 (solute carrier family 16 member 1)
- SLC5A8 (solute carrier family 5 member 8)
- SLC16A8 (solute carrier family 16 member 8)
